WAY-301187
Homo sapiens, Probes & Drugs

Targets (10):
- NPC1 (NPC intracellular cholesterol transporter 1): biochemical pActivity 5.45
- SMN1 (survival of motor neuron 1, telomeric): biochemical pActivity 4.95
- FFP: biochemical pActivity 4.5
- RAB9A (RAB9A, member RAS oncogene family): biochemical pActivity 5.45
- FBXO3 (F-box protein 3): biochemical pActivity 5.3
- ALDH1A1 (aldehyde dehydrogenase 1 family member A1): biochemical pActivity 4.4
- RORC (RAR related orphan receptor C): biochemical pActivity 6.25
- HTT (huntingtin): biochemical pActivity 5.75
- GAA (alpha glucosidase): biochemical pActivity 4.4
- TGR: biochemical pActivity 4.75
